Organism: Bos taurus
Source: Gene Ontology annotations
Aspect: biological process
Evidence codes: IBA biological aspect of ancestor; IEA electronic annotation; ISS sequence or structural similarity

Genes annotated directly (2):
- KNSTRN (kinetochore localized astrin (SPAG5) binding protein): involved in, IBA; IEA
- PLK1 (polo like kinase 1): involved in, ISS; IEA

Genes annotated directly: involved in, IEA (7):
- CENPI (centromere protein I)
- ESPL1 (extra spindle pole bodies like 1, separase)
- NIPBL (NIPBL cohesin loading factor)
- NSL1 (NSL1 component of MIS12 kinetochore complex)
- SPAG5 (sperm associated antigen 5)
- WAPL (WAPL cohesin release factor)
- ZW10 (zw10 kinetochore protein)

Genes annotated directly: involved in, ISS (4):
SKA1, SKA2, SKA3, RAN

Genes annotated directly: involved in, IBA (7):
- KNTC1 (kinetochore associated 1)
- LOC101904477 (ZW10 interactor-like)
- MIS12 (MIS12 kinetochore complex component)
- NCAPG2 (non-SMC condensin II complex subunit G2)
- TUBG1 (tubulin gamma 1)
- TUBG2 (tubulin gamma 2)
- ZWINT (ZW10 interacting kinetochore protein)

Further genes annotated to more specific terms (81):
- RRS1 (ribosome biogenesis regulator 1 homolog)
- CDT1 (chromatin licensing and DNA replication factor 1)
- SEH1L (SEH1 like nucleoporin)
- EML4 (EMAP like 4)
- CHMP4C (charged multivesicular body protein 4C)
- AURKB (aurora kinase B)
- H3-4 (H3.4 histone, cluster member)
- KATNB1 (katanin regulatory subunit B1)
- KIF18B (kinesin family member 18B)
- ABRAXAS1 (abraxas 1, BRCA1 A complex subunit)
- WRAP73 (WD repeat containing, antisense to TP73)
- CCNB1 (cyclin B1)
- SMC4 (structural maintenance of chromosomes 4)
- TTK (TTK protein kinase)
- EML3 (EMAP like 3)
- LSM14A (LSM14A mRNA processing body assembly factor)
- CUL3 (cullin 3)
- SPDL1 (spindle apparatus coiled-coil protein 1)
- NUP62 (nucleoporin 62)
- MZT1 (mitotic spindle organizing protein 1)
- PHF13 (PHD finger protein 13)
- KPNB1 (karyopherin subunit beta 1)
- PRICKLE1 (prickle planar cell polarity protein 1)
- H3-5 (H3 histone, family 3C)
- CHEK2 (checkpoint kinase 2)
- ARHGEF10 (Rho guanine nucleotide exchange factor 10)
- SMC2 (structural maintenance of chromosomes 2)
- A0ACM8Q8X2
- SPICE1 (spindle and centriole associated protein 1)
- AKAP8L (A-kinase anchoring protein 8 like)
- CENPA (centromere protein A)
- DIS3L2 (DIS3 like 3'-5' exoribonuclease 2)
- CHMP6 (charged multivesicular body protein 6)
- RACGAP1 (Rac GTPase activating protein 1)
- MISP (mitotic spindle positioning)
- H3-3A (H3.3 histone A)
- LOC132345077 (G2/mitotic-specific cyclin-B1-like)
- NDC80 (NDC80 kinetochore complex component)
- KIF2C (kinesin family member 2C)
- KIF3B (kinesin family member 3B)
- CHMP1B (charged multivesicular body protein 1B)
- NCAPG (non-SMC condensin I complex subunit G)
- KIF3C (kinesin family member 3C)
- NCAPD3 (non-SMC condensin II complex subunit D3)
- ABRAXAS2 (abraxas 2, BRISC complex subunit)
- AKAP8 (A-kinase anchoring protein 8)
- NCAPD2 (non-SMC condensin I complex subunit D2)
- CHMP5 (charged multivesicular body protein 5)
- KIF4A (kinesin family member 4A)
- CHMP3 (charged multivesicular body protein 3)
- A0A3Q1M588
- NUSAP1 (nucleolar and spindle associated protein 1)
- CHMP4A (charged multivesicular body protein 4A)
- TEX14 (testis expressed 14, intercellular bridge forming factor)
- VPS4B (vacuolar protein sorting 4 homolog B)
- NUDC (nuclear distribution C, dynein complex regulator)
- KIF2A (kinesin family member 2A)
- KIF14 (kinesin family member 14)
- MAPRE1 (microtubule associated protein RP/EB family member 1)
- LOC781224 (H3 histone, family 3A-like)
- PSRC1 (proline and serine rich coiled-coil 1)
- TPX2 (TPX2 microtubule nucleation factor)
- CHAMP1 (chromosome alignment maintaining phosphoprotein 1)
- BCCIP (BRCA2 and CDKN1A interacting protein)
- KIFC1 (kinesin family member C1)
- KIF11 (kinesin family member 11)
- NCAPH (non-SMC condensin I complex subunit H)
- A0A3Q1LMR9
- RHOA (ras homolog family member A)
- MAP10 (microtubule associated protein 10)
- KIF22 (kinesin family member 22)
- ANKRD53 (ankyrin repeat domain 53)
- H3-3D (H3.3 histone D)
- NCAPH2 (non-SMC condensin II complex subunit H2)
- LOC613345 (H3 histone, family 3A-like)
- STAG1 (STAG1 cohesin complex component)
- VPS4A (vacuolar protein sorting 4 homolog A)
- CCDC61 (coiled-coil domain containing 61)
- KIF18A (kinesin family member 18A)
- STAG2 (STAG2 cohesin complex component)
- CENPE (centromere protein E)

GO term: mitotic sister chromatid segregation
The cell cycle process in which replicated homologous chromosomes are organized and then physically separated and apportioned to two sets during the mitotic cell cycle. Each replicated chromosome, composed of two sister chromatids, aligns at the cell equator, paired with its homologous partner. One homolog of each morphologic type goes into each of the resulting chromosome sets.
Identifier: GO:0000070
Synonyms: mitotic chromosome segregation
Parent terms: is a sister chromatid segregation; is a mitotic cell cycle process; part of mitotic nuclear division
Child terms with annotated genes: mitotic spindle elongation (4); mitotic chromosome condensation (12); mitotic chromosome movement towards spindle pole (4); mitotic metaphase chromosome alignment (47); mitotic sister chromatid separation (4); mitotic spindle assembly (27)
